# peripheral nervous system neuron development

Organism: Gallus gallus
Source: Gene Ontology annotations
Aspect: biological process
Evidence codes: IEA electronic annotation

The process whose specific outcome is the progression of a neuron whose cell body is located in the peripheral nervous system, from initial commitment of the cell to a neuronal fate, to the fully functional differentiated neuron.

Genes annotated directly (2):
- NTRK2 (neurotrophic receptor tyrosine kinase 2): involved in, IEA
- POU4F1 (POU class 4 homeobox 1): involved in, IEA

Further genes annotated to more specific terms (2):
- ISL1 (ISL LIM homeobox 1)
- SOX10 (SRY-box 10)

Identifier: GO:0048935
Parent terms: is a neuron development; part of peripheral nervous system neuron differentiation
Child terms with annotated genes: peripheral nervous system neuron axonogenesis (1); cardiac neuron development (1)
